17-beta-hydroxysteroid dehydrogenase (NAD+) activity
Rattus norvegicus, Gene Ontology annotations

Catalysis of the reaction: a 17-beta-hydroxysteroid + NAD+ = a 17-oxosteroid + NADH + H+.

Identifier: GO:0044594
Parent terms: is a steroid dehydrogenase activity, acting on the CH-OH group of donors, NAD or NADP as acceptor
Child terms with annotated genes: testosterone dehydrogenase (NAD+) activity (8)
Aspect: molecular function
Evidence codes: IDA direct assay; IEA electronic annotation; ISO sequence orthology; ISS sequence or structural similarity

Genes annotated directly (5):
- Hsd17b8 (hydroxysteroid (17-beta) dehydrogenase 8): enables, IEA
- Dhrs9 (dehydrogenase/reductase 9): enables, IEA
- Hsd17b4 (hydroxysteroid (17-beta) dehydrogenase 4): enables, IDA PMID:9084892
- Hsd17b2 (hydroxysteroid (17-beta) dehydrogenase 2): enables, IEA
- Hsd17b10 (hydroxysteroid (17-beta) dehydrogenase 10): enables, ISS; IEA; ISO

Further genes annotated to more specific terms (4):
- Akr1c3 (aldo-keto reductase family 1, member C3)
- Hsd17b1 (hydroxysteroid (17-beta) dehydrogenase 1)
- Hsd17b3 (hydroxysteroid (17-beta) dehydrogenase 3)
- Hsd17b6 (hydroxysteroid (17-beta) dehydrogenase 6)
